Organism: Danio rerio
Source: Gene Ontology annotations
Aspect: biological process
Evidence codes: IGI genetic interaction

Genes annotated directly (1):
- llgl2 (LLGL scribble cell polarity complex component 2): acts upstream of or within, IGI with ZFIN:ZDB-MRPHLNO-050817-1, ZFIN:ZDB-MRPHLNO-100510-12 PMID:19570844

Further genes annotated to more specific terms (4):
extl3, mafga, ovol1a, shoc2

GO term: regulation of epidermis development
Any process that modulates the frequency, rate or extent of epidermis development.
Identifier: GO:0045682
Synonyms: regulation of epidermal development
Parent terms: is a regulation of developmental process
Regulates: regulates epidermis development
Child terms with annotated genes: regulation of epidermal cell differentiation (4); negative regulation of epidermis development (2)
